Ganglioside GT1c (d18:1/23:0)
Homo sapiens, Harmonizome dataset HMDB Metabolites of Enzymes

Link: http://www.hmdb.ca/metabolites/HMDB12016
Set type: metabolite
Association: protein-metabolite associations by manual literature curation
Measurement: association by literature curation

Genes (39):
B3GALT5, B3GNT5, CD1A, CD1B, CD1C, CD1D, CD1E, CPTP, GBA2, GBGT1, GLTP, GLTPD2, GM2A, GPAA1, LBP, NPC2, PIGA, PIGB, PIGC, PIGF, PIGG, PIGH, PIGK, PIGL, PIGM,
PIGN, PIGO, PIGP, PIGQ, PIGS, PIGT, PIGU, PIGV, PIGW, PIGX, PIGY, PIGZ, PLEKHA8, PLEKHA8P1
